hsa-miR-193a-3p (part 2 of 2)
Homo sapiens, DIANA-TarBase v9

Targets supported by HITS-CLIP, continued:
UBN2, RAB4A, AKAP9, GABRA4, ADAM22, ATF6, TAF2, PCGF3, NCBP3, RNMT, PCDHA3, GABARAP, YTHDC1, PCDH7, TYRO3, SLC27A3, ENSG00000273167, MX1, MED26, UBA5, CWF19L2, TIE1, ANKRD34A, GOLGA3, ARFGEF2,
SNX33, WAC, NUP155, RNF4, FGD1, RORB, NCOR1, SLC6A17, BICRA, VLDLR, MAST4, FNDC3B, BIN1, EXD2, ELOVL7, PSD2, PYCR3, ENSG00000256349, EIF4H, GORASP2, ETS2, TBC1D30, LMO7, ENSG00000288710, CCDC144A,
NIPAL3, TACR1, AGPAT3, CREG2, AGBL4, AGO3, PCNX4, COG4, NEK10, EXOSC3, SLC38A7, HIVEP1, MYRIP, SNX11, ASPM, MLH1, KIT, FARP1, RYR2, NKIRAS1, RSRC2, TNFRSF1B, PWP2, AGPAT4, CBFA2T2,
CDH6, KDM7A, LRFN4, RASGEF1B, TP53BP1, TYK2, SNX4, M6PR, PRKCA, MYO9A, RNF157, LRRC8B, UROD, ANAPC2, TUG1, EIF4G2, XPO6, DERA, TTC3, MTCH2, ZBED4, LDHA, PSRC1, MAN1A2, UBE2G1,
UTP14C, ELP3, NPEPPS, TOR1AIP2, NONO, DOCK8, ZNF805, ATP13A2, CCND2, PKD1, HEATR5A, BLVRA, MBP, NEIL3, CRACDL, PCDHA12, ZNF711, MTFR1L, ANKRD39, MGAT5B, C1orf122, ENSG00000266302, CSPG5, KLHL12, RELN,
MGAT4A, PCDHGB6, ENSG00000264187, CAMSAP1, SORL1, MRFAP1L1, CTTNBP2NL, GLG1, BZW2, NELL1, GOLT1B, QTMAN, EPC2, AGL, MNT, ACADVL, ARSA, TBL1X, ZDHHC15, PALS1, ZDHHC17, CYCS, CLOCK, ENSG00000290146, MOG,
TTL, SAAL1, GIGYF1, ADGRB3, YAP1, MCM6, NR3C1, ITPRIPL2, PRKAG1, ZNF275, COL1A2, ADCY2, ZNF26, TET3, TRHDE, RND3, ATP8B2, GARRE1, PCDHGB3, LDLRAD3, VCAN, CLCN4, BCL11B, HBEGF, NIBAN1,
SAR1A, KHNYN, MED23, CCNK, ULK4, KIF3A, PLXNC1, SLC6A11, KATNBL1, GCC2, PDHB, PARG, LYPLA1, CTSA, LAMP5, TYW1, CPNE6, POLR2C, GPR137C, LRRC49, ARFIP1, NRDC, SCP2, POM121C, DPAGT1,
CDC42EP2, GUCD1, TRPC1, STX16, ZNF280D, GPR27, TMEM131, SPIRE1, KCNH8, ENSG00000285253, ARHGEF18, POLDIP3, BDP1, EIF2AK3, CAND1, CLIP3, DIAPH3, CSK, HBS1L, TENT4A, FNIP2, PALLD, TOMM20, GGA1, RLIM,
EMC2, DUS4L-BCAP29, EEIG1, LCOR, ENSG00000258064, HNRNPD, SLC6A1, ATRNL1, TMEM101, PICALM, DRC9, SCAP, SYT17, ZKSCAN8, VASN, BUB3, PCDHGA10, ARB2A, TIAL1, THSD7A, C7orf25, IRF6, PRDM2, CDC6, SLITRK1,
ZBTB41, HECTD1, ENSG00000262526, GRB7, ESR1, DBN1, LMAN1, ENSG00000288637, FAR1, SLC12A5, NACC2, NDUFA8, RANGAP1, LILRA6, CNTNAP2, SNED1, GATB, APOB, NT5C1A, SCAMP1, DIP2C, PAXIP1, SHANK3, CD2AP, DYRK2,
ATG7, ADAM10, FASTKD5, PSMD4, ZNFX1, PPWD1, USP33, NDUFAF2, MMP14, ROCK2, KIAA1671, CNOT11, CDON, KIF2A, DHX35, WRAP73, ENSG00000290180, CDC50A, CENPO, NRP1, LMF2, UBR1, SCN3A, SLC30A6, MCM9,
H2BC21, PPP1R9A, RAB3C, RBM15, SETBP1, KBTBD11, KDM3B, MAMLD1, HHAT, ARCN1, HOXD13, PTPN23, MBTD1, GRIN2A, FBXO22, RAVER1, N4BP2, JMY, HERC2, ATP13A1, DLC1, THOC2, TLN2, ATG9B, ARRB2,
SENP2, HNRNPDL, GTF3C5, SPECC1L-ADORA2A, BCOR, CUL3, EIF3A, RAF1, PITHD1, NASP, PCDHGA9, RFX7, SUCLG1, ENPP4, PORCN, AMZ2, GABRA2, SECISBP2L, RBM12, SYT16, FBXO3, AL590560.2, RYK, TNIK, HCFC1,
PRICKLE2, RAPGEFL1, LHFPL4, MTX3, PCDHGA3, SLC30A1, STX5, EGR3, CRIM1, FAM161A, PDXP, TPR, GTF3C4, NIPAL2, CLPTM1L, ACTN1, PCDHA5, VTI1B, EFR3B, RNF217, STX7, ARIH1, RIMS1, PTPRE, ING4,
RNF180, CCPG1, PCDHA2, FBXW7, TASOR, BAG2, ENSG00000281938, ZC3H6, TNRC6C, PARP2, PNISR, HK1, DNAJC7, TNS1, SPG11, DHRS13, FKBP1B, ZSWIM9, C1orf226, ATP6AP2, ENSG00000258465, GRIA2, ITGA5, NAA30, COPRS,
SGIP1, C1QL2, AGO4, ME3, ACSL4, ANK2, CTSF, KIAA0825, EPB41L3, PIGN, FCGBP, XIRP1, EXOC7, LIN7C, TM9SF1, TENT2, ELF1, POLR2B, HYI, TLE4, KLHL5, RNF19A, KMT5A, KCTD16, SCO1,
SLC38A10, MYH11, NUDT12, CDS2, RASD2, PCSK1N, EMC1, EPHA4, SF3B3, ANKS1A, ALDH18A1, CHD2, CELF1, ANKRD13C, DDX5, ARPC5, MSH6, SMARCB1, ZFC3H1, GGT7, HEATR6, ZDHHC23, FEM1C, MCMBP, ANKRD36,
LYNX1, HNRNPUL2, ENSG00000273217, ANKRD27, TRERF1, IRGQ, APEX1, BTBD8, UBR5, ISYNA1, CD44, DMTF1, GLRB, STC2, EIF5, USP9Y, PCDHA10, TUBGCP4, WDR75, TMEM131L, NCKIPSD, HELZ, FAT3, SCAMP4, ACTG1,
NDC1, PCDHA1, FSD1L, NHS, GMPS, PHF19, FGFRL1, ENSG00000280893, CCNB1, PRR36, PCDHGC3, PGK1

Targets supported by HITS-CLIP, Luciferase Reporter Assay, PAR-CLIP (1):
SLC7A5

Targets supported by HITS-CLIP, Luciferase Reporter Assay, PAR-CLIP, Western Blot (1):
- PLAU (plasminogen activator, urokinase)

Targets supported by HITS-CLIP, Luciferase Reporter Assay, PAR-CLIP, Western Blot, qCLASH (1):
MCL1

Targets supported by HITS-CLIP, PAR-CLIP (431):
DIP2B, ZNF592, FBXO30, ESYT1, PSAT1, MARK2, PHF6, STK40, BRD4, UQCC2, CREBRF, SET, CSDE1, SEC16A, NES, EAF1, DNAJB1, MAP4, MCM7, UGP2, PHC3, SFT2D2, TPT1, POLR3D, MYH9,
TRAF4, NUP214, SRPK1, G6PD, SPTBN1, RPS21, IARS2, LRP10, PGRMC1, TMBIM1, NUP50, EHD2, MIDN, ARID1B, KAT6B, DSC2, SPINDOC, AKAP13, DHRS3, NFE2L2, BCL2L11, NRXN3, DNAJB9, PAFAH1B1, SETD5,
LAMA5, TLN1, TMEM43, ANKIB1, RALGAPB, PNPLA2, TRIP12, FOXC1, ARHGAP29, ZBTB14, UBR4, LTBP2, IPO9, KRAS, TRPS1, BCL2L13, CBX2, ABHD14B, PCF11, CNTNAP1, CALR, UBE2S, RAB7A, SMIM13, PACS1,
HSF1, NHLRC2, ATF7IP, PKP4, PPP4R3B, ZNF710, RACK1, PTPN11, SLC29A2, LZTS2, PCBP1, ASPH, KMT2A, DLG5, ATP5MC3, HSPG2, PPDPF, LMNB2, LSR, KANSL3, APLP2, AGAP1, PINK1, ARAP2, URB1,
BSG, ZNF462, SON, TIMP2, IFNAR2, SH2B1, NRAS, LRRC8D, GRAMD1B, GNB1, YIPF3, STARD3NL, DAZAP1, CAD, CREBBP, HIVEP2, PTBP1, TFRC, KIF1C, SREBF2, MCM2, SH3GL1, CNPPD1, ZSWIM8, PPIF,
ADRM1, FAU, FAT1, BACE1, TCERG1, HUWE1, MPRIP, DERL1, USP34, KIAA2013, PHF3, PDIA6, AP2B1, AGR2, MRPS18A, TGFBR3, IL17RD, MDC1, PURA, TRIM23, HARS1, CANT1, EEF2, ADNP, SLC2A1,
CHD7, CDK6, ANXA7, AP2M1, SCD, ELAVL1, ATF5, DYNLL2, NKRF, DCTN5, PSMB3, CIC, STARD7, CORO1C, CTNNB1, DYRK1A, NSD1, ARID1A, ACACA, ZMIZ1, AKAP10, NUDT21, KLHDC10, AGPAT1, MAPK6,
JAG1, GNG12, TBC1D9B, PRDX5, SMCR8, SETD2, NFIC, CSTF2T, MCFD2, KPNB1, SLC5A3, CHCHD10, SLC25A44, SMG7, EPG5, MDH2, DENND1A, SLC39A1, DENND2B, SAMD4A, DCAF15, PLCG1, TRIO, WDR6, MBD6,
ATRN, TOB2, PCBP2, CKAP2, DUSP4, LAMTOR1, TGFB2, TAOK1, SGSM3, KDM6A, MAPRE1, SLC29A1, PTPN9, PIP5K1C, KHSRP, CDC25A, ARHGEF11, PTPRJ, CTC1, JARID2, CMTR1, ATP2B4, PPP1CB, PLXNA1, SLC16A6,
CCNT2, OLFM1, SFN, DDR1, LOC112694756, RPS9, SUPT4H1, SLC2A4RG, ZFX, NFE2L1, MAP1B, TEAD1, SACK1H, PKM, NFATC3, ATXN2L, TRIM11, KBTBD7, HADHB, EHD4, EPHA2, YWHAZ, SRRM2, MLLT6, ABCA3,
DR1, SMARCD1, ZNF664, SENP5, PAN3, LAMC1, PCDH9, TNPO1, IGF1R, LARP1, TMEM63A, EGLN2, GBA2, PRR14L, SF3B2, CHTF8, BAG6, TANC2, BRF1, RREB1, RALY, NHERF2, LOXL2, MTA2, TCF4,
HIPK2, ITPR3, MAPK8, GNAS, ARF6, CALM1, DNM2, ANTXR1, NIPSNAP1, SYNM, PHF8, MICAL3, TOP1, LGALS3BP, CRKL, C5orf22, AFF4, U2AF2, GPRC5A, EFTUD2, BCL2L1, HNRNPL, SP4, ARF3, ENO1,
CNBP, VIRMA, ZDHHC5, NRBP1, PRPF8, SIN3A, RALGAPA1, TSC22D2, INAVA, SETD1A, SRCAP, SGPP2, COL6A1, WNK1, NCOR2, LAMB1, RRAS2, HSP90AA1, AKAP1, CD2BP2, HIP1, MTCL1, SPRING1, TICRR, SNRPB,
FN1, PGAM5, BCR, CSTF1, CSF1, ASXL2, TSC22D1, AMOTL2, LRP6, RFT1, ATP6V0E1, MTIF2, PCIF1, TGM2, HYOU1, CKAP5, XBP1, DDAH1, BAZ1B, PRRC2C, TKT, HACD2, PLEC, SUGP2, TRRAP,
WDR5, RPN1, NOTCH3, NCAPD2, SF1, ITGB4, DYNC1H1, RAB5B, PELP1, USP42, EHD1, PALM2AKAP2, PSMD2, SERF2, ZZEF1, CTCF, GPATCH8, ALCAM, TCTN3, CXXC5, SLC7A1, PML, UGGT1, DDIT4, TBC1D1,
SF3B1, SGMS1, LNPEP, ATP5PB, BLTP2, PPP2R5D, TRUB1, TM4SF1, APH1A, SMG5, ZBTB4, TMEM245, JADE2, APEH, FLNA, ARID2, AASDHPPT, SLC35E3, IRF2BP2, GALNT2, ILRUN, CDK1, LMBR1, DIAPH1, NUP98,
DEK, NAT10, PTPRF, WDR74, TXNIP, PMAIP1, MAP7D1, FGFR1, MTF1, NR2F1, AGO2, LDLR, SHMT2, MYOF, ERBIN, KIRREL1, ANKRD33B, SYNPO, BAZ2A, RNF182, NRIP1, MACF1, MSANTD3, SPEN, GNL3L,
RNFT2, TRIM8, YWHAB, AMMECR1L, LPP, SKA2

Targets supported by HITS-CLIP, PAR-CLIP, Western Blot (1):
SRSF2

Targets supported by HITS-CLIP, PAR-CLIP, qCLASH (35):
ACTN4 THBS1 BHLHE40 SEC61A1 PRRC2A COPS3 HEG1 ARPC2 ABL1 FASN PITPNA FAM120A GARS1 TPP1 DCP2 RIPK2 CPSF6 SEMA7A RUSC1 DLG1 NOTCH2 HSPA8 MDM2 MOCOS PGAP6
MTCL2 GCN1 TMEM178B EPHB4 TOMM40 ARHGEF12 UCHL1 ABI2 SESN2 RPL8

Targets supported by HITS-CLIP, qCLASH (63):
- CLTC (clathrin heavy chain)
- CAMK2D (calcium/calmodulin dependent protein kinase II delta)
- ASAP2 (ArfGAP with SH3 domain, ankyrin repeat and PH domain 2)
- CDK16 (cyclin dependent kinase 16)
- RBFOX2 (RNA binding fox-1 homolog 2)
- CCNA2 (cyclin A2)
- CAPRIN1 (cell cycle associated protein 1)
- SLF2 (SMC5/6 complex localization factor 2)
- NDUFV1 (NADH:ubiquinone oxidoreductase core subunit V1)
- ZNF608 (zinc finger protein 608)
- CYB5R4 (cytochrome b5 reductase 4)
- FUS (FUS DNA/RNA binding protein)
- STXBP5 (syntaxin binding protein 5)
- WDR62 (WD repeat domain 62)
- TNPO3 (transportin 3)
- EP300 (EP300 lysine acetyltransferase)
- OSBPL10 (oxysterol binding protein like 10)
- FNIP1 (folliculin interacting protein 1)
- IGF2BP2 (insulin like growth factor 2 mRNA binding protein 2)
- WDR26 (WD repeat domain 26)
- PAF1 (PAF1 component of Paf1/RNA polymerase II complex)
- AJUBA (ajuba LIM protein)
- MAGEE1 (MAGE family member E1)
- PGAM1 (phosphoglycerate mutase 1)
- CDC50B (cell division cycle 50 P4-ATPase accessory subunit B)
- SLC19A2 (solute carrier family 19 member 2)
- AP4B1 (adaptor related protein complex 4 subunit beta 1)
- SSH1 (slingshot protein phosphatase 1)
- SP1 (Sp1 transcription factor)
- MBD3 (methyl-CpG binding domain protein 3)
- BRCA1 (BRCA1 DNA repair associated)
- MKNK2 (MAPK interacting serine/threonine kinase 2)
- PIP4K2C (phosphatidylinositol-5-phosphate 4-kinase type 2 gamma)
- PPP1R12A (protein phosphatase 1 regulatory subunit 12A)
- GPI (glucose-6-phosphate isomerase)
- RBBP5 (RB binding protein 5, histone lysine methyltransferase complex subunit)
- PROSER3 (proline and serine rich 3)
- SRP72 (signal recognition particle 72)
- NUP133 (nucleoporin 133)
- NDUFA3 (NADH:ubiquinone oxidoreductase subunit A3)
- ZBTB11 (zinc finger and BTB domain containing 11)
- ELP2 (elongator acetyltransferase complex subunit 2)
- UBE4B (ubiquitination factor E4B)
- ENSG00000289517
- HEXIM1 (HEXIM P-TEFb complex subunit 1)
- SPRYD3 (SPRY domain containing 3)
- DPY19L1 (dpy-19 like C-mannosyltransferase 1)
- H2AZ2 (H2A.Z variant histone 2)
- EPHB2 (EPH receptor B2)
- PAICS (phosphoribosylaminoimidazole carboxylase and phosphoribosylaminoimidazolesuccinocarboxamide synthase)
- CLPX (caseinolytic mitochondrial matrix peptidase chaperone subunit X)
- STX12 (syntaxin 12)
- COPB2 (coat protein complex I subunit beta 2)
- GLYR1 (glyoxylate reductase 1 homolog)
- NCEH1 (neutral cholesterol ester hydrolase 1)
- ENSG00000285238
- NHERF1 (NHERF family PDZ scaffold protein 1)
- COASY (Coenzyme A synthase)
- PPP4R1 (protein phosphatase 4 regulatory subunit 1)
- CCND1 (cyclin D1)
- EIF5B (eukaryotic translation initiation factor 5B)
- SP3 (Sp3 transcription factor)
- ANK3 (ankyrin 3)

Targets supported by Luciferase Reporter Assay (1):
E2F6

Targets supported by PAR-CLIP (500):
AAK1, ABCA2, ABHD13, ACIN1, ACOX1, ACTB, ADAM11, ADAM15, ADARB1, ADCY6, ADGRG1, ADO, AGRN, AHNAK, AHSA1, AIFM2, AK3, AKAP12, ALDH1A3, ALDH3B1, ALDH4A1, ALKBH4, ALX1, ANKRD11, ANP32B,
ANXA11, AP3D1, API5, ARAP1, AREL1, ARHGAP23, ASB3, ATP2A2, ATP5MJ, ATP6AP1, ATP6V1F, ATXN7L3, AXL, AZIN1, B4GALT1, BABAM2, BASP1, BBX, BCAP31, BCAT2, BLCAP, BORCS7, BRD3, BRPF3, BUD23,
C1orf174, C22orf46P, CALM3, CCN1, CD276, CD8B, CD99L2, CDC34, CDC5L, CDCA3, CDCP1, CDH1, CDV3, CELSR1, CENPB, CEP250, CEP350, CES2, CHAF1A, CHD1, CHD8, CHEK1, CHID1, CHM, CHML,
CHMP3, CHST3, CILK1, CIP2A, CIZ1, CLDND1, CLEC7A, CLPTM1, CLUH, CMIP, CMSS1, CNOT12, CNOT2, COL2A1, COLGALT1, COX11, COX6C, COX8A, CRIP2, CRYBG3, CSNK1A1, CUTA, CUX1, CYB5B, CYBC1,
CYC1, CYP1B1, DAB2, DBNDD2, DBNL, DCAF13, DCBLD2, DCHS1, DCK, DDX21, DDX31, DDX54, DENND11, DHCR24, DMD, DMXL2, DNAJC18, DNASE2, DRAP1, DSTYK, DVL1, E2F1, E2F4, EBF3, EDC4,
EDF1, EFCAB14, EFCAB8, EFNA5, EGFR, EHBP1L1, EIF2S1, EIF3CL, EIF4G1, ELOA, ENAH, ENSG00000204422, ENSG00000255730, ENSG00000270299, EP400, ERAP1, ESD, EVA1C, FADS2, FAM222B, FAM53C, FBRSL1, FBXL19, FDXR, FERMT2,
FHDC1, FKBP10, FMNL1, FMNL3, FNBP1, FOXJ2, FOXO4, FRYL, FSCN1, FUBP1, FUNDC2, FZD1, FZD8, GDE1, GDF11, GINM1, GMEB2, GPATCH11, GRK2, GRWD1, GSE1, GTF2F1, GTPBP2, H1-2, H2BC15,
HAPSTR1, HDAC2, HDGF, HEXA, HM13, HMGA2, HNRNPUL1, HOXA3, IBA57, ICMT, IER5, IFNGR1, IFRD2, ILF3, IP6K2, IQGAP1, IRF3, IRS1, ISOC2, ITGA2, ITGA3, JPT2, JUP, KANSL1, KAT6A,
KCTD5, KCTD7, KDM4B, KHDC4, KIAA1217, KIF21A, KLF5, KLF6, KLHL28, KLHL9, KMT2B, KMT2C, KMT2D, KRT80, KRT81, LAMA3, LAMB3, LANCL1, LANCL3, LCN2, LCORL, LGR4, LHFPL2, LIF, LIMD1,
LIPG, LRRC59, LUZP1, LY6E, LYRM2, MAD2L1, MAML1, MAPK1, MAPKAPK2, MARS1, MAVS, MAZ, MCRIP1, MECP2, MED12, MED20, MELK, METAP2, MGLL, MGRN1, MLEC, MORC4, MPP2, MRC2, MRPL4,
MRRF, MST1R, MTR, MTRF1L, MUC1, MUC16, MYORG, NAGA, NAP1L1, NCBP2, NCOA1, NCOA2, NDRG1, NDUFA11, NDUFS2, NECAB3, NF2, NHSL3, NOMO1, NPR3, NQO1, NUAK2, NUCKS1, NUDT3, NUP153,
NUP210, NUP58, OGFR, OR5D16, ORAI1, OS9, OTUB2, OTUD7B, OTX1, P4HB, PAK4, PAQR4, PARD3, PASK, PAWR, PAXX, PCNX3, PDE4D, PDLIM2, PFN1, PGM1, PHACTR2, PHB2, PIM3, PKN3,
PLAA, PLCD3, PLCL2, PLEKHA3, PLEKHA7, PLOD1, PLXNB2, PLXND1, POFUT1, POM121, PPIA, PPP1R12B, PPP1R15A, PPP1R9B, PPP2CA, PPP2R1A, PPP2R1B, PRKCE, PRKCSH, PRKRIP1, PRPF40A, PRSS21, PRXL2C, PSEN1, PSMA6,
PSMA7, PSMB2, PSMD14, PSMD6, PTDSS1, PTPN12, PTPRS, PXN, RAB40C, RAD1, RAI1, RAP1GAP2, RAP2A, RAPGEF1, RBM25, RBMS2, RBSN, RC3H1, RCC1, RER1, RHOB, RIMS2, RNASEK, RNF10, RNF111,
RNF169, RNF41, RPL18, RPL27A, RPS3, RPS6, RPS6KA1, RPS6KA2, RPS6KA4, RRP1B, RRP9, RTL10, RTL6, RTN4, S100A4, SACK1A, SACS, SAMD4B, SAMHD1, SATB2, SCAMP3, SEC14L1, SEL1L3, SEMA3F, SEMA4B,
SEMA4C, SEMA4G, SEMA6A, SEPTIN9, SERTAD1, SERTAD2, SESN1, SF3B6, SHCBP1, SIPA1L1, SIX5, SLC10A5, SLC1A5, SLC25A16, SLC25A3, SLC35A4, SLC38A1, SLC39A7, SLC5A6, SLC6A9, SLC75A1, SLIT1, SMARCC2, SMG1, SMOX,
SNF8, SNPH, SNRK, SNX19, SOCS6, SOX13, SPRYD4, SQSTM1, SREBF1, SRGAP2, SRPRB, ST14, STIM1, STMN1, STRN, STX10, SUPT5H, SYF2, SZT2, TANGO2, TAP2, TAPBP, TARDBP, TENM4, TESK1,
TEX19, TFE3, THAP7, THEM6, THRA, TIGAR, TIMM17A, TINAGL1, TJP2, TLE2, TM9SF4, TMED9, TMEM125, TMEM184A, TMEM222, TMEM63B, TMEM79, TMEM9, TMSB10, TNFAIP1, TNFRSF12A, TNFRSF19, TOR4A, TPRG1L, TRAM2,
TRIB3, TRIM25, TRMT61A, TRNP1, TROAP, TUBB, TUFM, TXNL4B, UBALD2, UBAP2L, UBB, UBE2D3, UBE2V2, UHRF2, UQCR10, URGCP, URM1, VASH2, VASP, VCL, VEGFA, VKORC1L1, WARS1, WASF2, WASF3,
WBP2, WNT7B, YRDC, YWHAG, ZBTB2, ZBTB33, ZBTB39, ZBTB40, ZBTB44, ZBTB7A, ZC3HAV1, ZHX3, ZMIZ2, ZNF121, ZNF180, ZNF25, ZNF324, ZNF333, ZNF367, ZNF431, ZNF503, ZNF507, ZNF623, ZNF687, ZXDB

Targets supported by PAR-CLIP, qCLASH (5):
AHCYL1, BRWD3, FOXK2, RAB8A, RNF114

Targets supported by qCLASH (91):
ADGRE5, ALKBH7, ALMS1, APAF1, APRT, ARF4, ARID3B, ASF1B, BAX, BRF2, CAPN7, CASP2, CHPT1, COP1, ECHS1, EIF4ENIF1, ENSG00000255508, FAF1, FBXO28, FBXW4, FIG4, FIP1L1, FOS, GNAI3, GRB14,
H2AC25, HCFC2, HIC1, HSF2, IGFN1, IL6R, ITGB3, JPH2, KDSR, MCU, MED29, MRPL3, MRPL39, MTCH1, NCAPG, NECAP2, NOB1, NPLOC4, NSMAF, NT5C3B, NUDCD3, OGFRL1, PALB2, PCBD1, PDCD6IP,
PHF13, PIK3AP1, PIKFYVE, PM20D1, POLE3, POLR2L, PPM1D, PPP1R3C, PSMB8, QTRT1, RAB11B, RAB1A, RAB1B, RBCK1, RBPMS, RPLP0, RPS2, RPS24, RPS6KB2, SDE2, SELENOF, SELENOS, SENP3-EIF4A1, SLC1A1, SLC25A17,
SLC4A1AP, SMAD3, SNTB1, SRSF7, SRXN1, TBC1D10A, TBX2, TRABD2A, TVP23B, UTP6, VPS13B, VPS35, VSIG10, WDR19, WDR36, ZNF142
